Organism: Homo sapiens
Source: Enrichr library Rummagene transcription factors
Set type: gene sets mined from supplementary tables of open-access papers
Resource: https://rummagene.com/

Genes (93):
- DCLRE1A (DNA cross-link repair 1A)
- GZMB (granzyme B)
- PIP4K2A (phosphatidylinositol-5-phosphate 4-kinase type 2 alpha)
- TTC22 (tetratricopeptide repeat domain 22)
- TMEM229B (transmembrane protein 229B)
- HOXB4 (homeobox B4)
- KLRG1 (killer cell lectin like receptor G1)
- PLEKHF1 (pleckstrin homology and FYVE domain containing 1)
- TBC1D31 (TBC1 domain family member 31)
- CTSW (cathepsin W)
- FCRL6 (Fc receptor like 6)
- CD7 (CD7 molecule)
- NCR3 (natural cytotoxicity triggering receptor 3)
- PYHIN1 (pyrin and HIN domain family member 1)
- SYTL2 (synaptotagmin like 2)
- SAMD3 (sterile alpha motif domain containing 3)
- JAKMIP2 (janus kinase and microtubule interacting protein 2)
- GZMM (granzyme M)
- TRPV2 (transient receptor potential cation channel subfamily V member 2)
- TBX21 (T-box transcription factor 21)
- CCL5 (C-C motif chemokine ligand 5)
- XCL2 (X-C motif chemokine ligand 2)
- ATP1A3 (ATPase Na+/K+ transporting subunit alpha 3)
- ABHD17A (abhydrolase domain containing 17A, depalmitoylase)
- MNDA (myeloid cell nuclear differentiation antigen)
- SLAMF7 (SLAM family member 7)
- SSX2IP (SSX family member 2 interacting protein)
- TSEN54 (tRNA splicing endonuclease subunit 54)
- HENMT1 (HEN methyltransferase 1)
- KIFAP3 (kinesin associated protein 3)
- SLC4A4 (solute carrier family 4 member 4)
- HOPX (HOP homeobox)
- EOMES (eomesodermin)
- PHAX (phosphorylated adaptor for RNA export)
- GFI1 (growth factor independent 1 transcriptional repressor)
- NKG7 (natural killer cell granule protein 7)
- KLRB1 (killer cell lectin like receptor B1)
- PPP2R2B (protein phosphatase 2 regulatory subunit Bbeta)
- ADGRG5 (adhesion G protein-coupled receptor G5)
- PRR5L (proline rich 5 like)
- DENND2D (DENN domain containing 2D)
- RAB27B (RAB27B, member RAS oncogene family)
- SPN (sialophorin)
- SLA2 (Src like adaptor 2)
- NPC1 (NPC intracellular cholesterol transporter 1)
- F2R (coagulation factor II thrombin receptor)
- TOX (thymocyte selection associated high mobility group box)
- PAFAH2 (platelet activating factor acetylhydrolase 2)
- ENPP5 (ectonucleotide pyrophosphatase/phosphodiesterase family member 5)
- ADGRG1 (adhesion G protein-coupled receptor G1)
- ARPC5L (actin related protein 2/3 complex subunit 5 like)
- PRF1 (perforin 1)
- PDZD4 (PDZ domain containing 4)
- PRR5 (proline rich 5)
- TMEM181 (transmembrane protein 181)
- BAHD1 (bromo adjacent homology domain containing 1)
- KLRD1 (killer cell lectin like receptor D1)
- STAT4 (signal transducer and activator of transcription 4)
- CD247 (CD247 molecule)
- GZMA (granzyme A)
- SOX13 (SRY-box transcription factor 13)
- SBK1 (SH3 domain binding kinase 1)
- SYT11 (synaptotagmin 11)
- DLG3 (discs large MAGUK scaffold protein 3)
- STYK1 (STY kinase 1)
- GZMH (granzyme H)
- ACOT7 (acyl-CoA thioesterase 7)
- XCL1 (X-C motif chemokine ligand 1)
- LLGL2 (LLGL scribble cell polarity complex component 2)
- NCALD (neurocalcin delta)
- BFSP1 (beaded filament structural protein 1)
- ABCB1 (ATP binding cassette subfamily B member 1)
- CHST12 (carbohydrate sulfotransferase 12)
- ITPRIPL1 (ITPRIP like 1)
- ELOVL6 (ELOVL fatty acid elongase 6)
- FASLG (Fas ligand)
- SH2D2A (SH2 domain containing 2A)
- PTPN7 (protein tyrosine phosphatase non-receptor type 7)
- SH2D1A (SH2 domain containing 1A)
- UAP1 (UDP-N-acetylglucosamine pyrophosphorylase 1)
- MYBL1 (MYB proto-oncogene like 1)
- RHOF (ras homolog family member F, filopodia associated)
- P3H4 (prolyl 3-hydroxylase family member 4 (inactive))
- STK39 (serine/threonine kinase 39)
- PTPN4 (protein tyrosine phosphatase non-receptor type 4)
- RASAL3 (RAS protein activator like 3)
- CCDC102A (coiled-coil domain containing 102A)
- IL12RB1 (interleukin 12 receptor subunit beta 1)
- RGS9 (regulator of G protein signaling 9)
- RAB29 (RAB29, member RAS oncogene family)
- GTF3C1 (general transcription factor IIIC subunit 1)
- CHPF (chondroitin polymerizing factor)
- MATK (megakaryocyte-associated tyrosine kinase)

Gene list: PMC4580625-pone.0138726.s006.xlsx-Immune Molecular modules-EOMES Mod EOMES
Study: PMC4580625
